microRNA set: GO0033085 negative regulation of t cell differentiation in thymus
Species: Mus musculus
Database: miEAA, miRWalk GO mature

microRNAs (4):
- mmu-miR-20a-5p
- mmu-miR-17-5p
- mmu-miR-297a-5p
- mmu-miR-106b-5p
